Relations of Homo sapiens TET2 in curated interaction databases, through Pathway Commons

TET2 interacts with ACE2 (BioGRID) [PMID 37499664]; ACTA1 (BioGRID) [PMID 29735542]; ACTB (BioGRID) [PMID 29735542]; ALB (BioGRID) [PMID 29735542]; ANXA2 (BioGRID) [PMID 29735542]; APOA1 (BioGRID) [PMID 29735542]; AR (IntAct/BioGRID) [PMID 33640491]; ARF1 (BioGRID) [PMID 29735542]; AZGP1 (BioGRID) [PMID 29735542]; BCAR1 (BioGRID) [PMID 29735542]; BCAR3 (BioGRID) [PMID 29735542]; BCLAF1 (BioGRID) [PMID 30404004]; BPIFA1 (BioGRID) [PMID 29735542]; BPIFB1 (BioGRID) [PMID 29735542]; CALML5 (BioGRID) [PMID 29735542]; CDC5L (BioGRID) [PMID 30404004]; CLTA (BioGRID) [PMID 29735542]; CLTC (BioGRID) [PMID 29735542]; CUL2 (BioGRID) [PMID 29735542]; DCAF1 (BioGRID) [PMID 25557551]; DCD (BioGRID) [PMID 29735542]; DDB1 (BioGRID) [PMID 25557551]; DDX3X (BioGRID) [PMID 29735542]; DNMT3A (BioGRID) [PMID 29735542]; EBF1 (BioGRID) [PMID 23863747].
TET2 interacts with ECD (BioGRID) [PMID 30404004]; EEF1A1 (BioGRID) [PMID 29735542]; EGLN1 (BioGRID) [PMID 32963106]; EGLN3 (IntAct/BioGRID) [PMID 26972000, 32963106]; EIF2B2 (BioGRID) [PMID 30404004]; ELOB (BioGRID) [PMID 29735542]; ELOC (BioGRID) [PMID 29735542]; ENO1 (BioGRID) [PMID 29735542]; ERG (IntAct/BioGRID) [PMID 35140242]; FGB (BioGRID) [PMID 29735542]; FGFR3 (IntAct) [PMID 32814053]; FHIP1B (IntAct) [PMID 34882091]; GAPDH (BioGRID) [PMID 29735542]; GCM1 (IntAct/BioGRID) [PMID 35140242]; GRN (BioGRID) [PMID 29735542]; GSN (IntAct) [PMID 32814053]; H2BC10 (BioGRID) [PMID 29735542]; H2BC4 (BioGRID) [PMID 29735542]; H2BC6 (BioGRID) [PMID 29735542]; H2BC7 (BioGRID) [PMID 29735542]; H2BC8 (BioGRID) [PMID 29735542]; HCFC1 (IntAct) [PMID 23353889]; HLF (BioGRID) [PMID 30404004]; HNF1B (IntAct/BioGRID) [PMID 35140242]; HNRNPH1 (BioGRID) [PMID 29735542].
TET2 interacts with HOXB9 (BioGRID) [PMID 30404004]; HSP90AB1 (BioGRID) [PMID 29735542]; HSPA1A (BioGRID) [PMID 29735542]; HSPA1B (BioGRID) [PMID 29735542]; HSPA1L (BioGRID) [PMID 29735542]; HSPA6 (BioGRID) [PMID 29735542]; HSPA7 (BioGRID) [PMID 29735542]; HSPA8 (BioGRID) [PMID 29735542]; HSPA9 (BioGRID) [PMID 29735542]; HSPD1 (BioGRID) [PMID 29735542]; KEAP1 (BioGRID) [PMID 30404004]; KLF5 (IntAct/BioGRID) [PMID 35140242]; LANCL1 (BioGRID) [PMID 29735542]; LATS1 (BioGRID) [PMID 35941108]; LDHA (BioGRID) [PMID 29735542]; LTF (BioGRID) [PMID 29735542]; LYZ (BioGRID) [PMID 29735542]; MAPT (IntAct) [PMID 26402096]; MAU2 (BioGRID) [PMID 31010829]; MBD3 (BioGRID) [PMID 34692086]; MED1 (BioGRID) [PMID 30404004]; MNAT1 (BioGRID) [PMID 30404004]; MYC (BioGRID) [PMID 30404004]; MYH10 (BioGRID) [PMID 29735542]; MYH14 (BioGRID) [PMID 29735542].
TET2 interacts with MYH9 (BioGRID) [PMID 29735542]; MYL12A (BioGRID) [PMID 29735542]; MYL6 (BioGRID) [PMID 29735542]; MYL9 (BioGRID) [PMID 29735542]; NFIC (IntAct/BioGRID) [PMID 35140242]; NIPBL (BioGRID) [PMID 31010829]; NONO (IntAct/BioGRID) [PMID 28514442, 33961781]; NUP62CL (BioGRID) [PMID 33961781]; OGT (IntAct/BioGRID) [PMID 23222540, 23353889, 25416956, 29735542, 30404004]; PABPC1 (BioGRID) [PMID 29735542]; PAN2 (BioGRID) [PMID 23398456]; PAX8 (IntAct/BioGRID) [PMID 35140242]; PCMT1 (BioGRID) [PMID 29735542]; PHC1 (BioGRID) [PMID 30404004]; PKNOX1 (BioGRID) [PMID 30404004]; PLEC (BioGRID) [PMID 29735542]; PML (IntAct/BioGRID) [PMID 29735542]; PPP2R5B (BioGRID) [PMID 29735542]; PRDX1 (BioGRID) [PMID 29735542]; PRMT1 (BioGRID) [PMID 34728620]; PSPC1 (BioGRID) [PMID 35271311]; RAI1 (BioGRID) [PMID 30404004]; RNF113A (BioGRID) [PMID 35819319]; RNF31 (BioGRID) [PMID 27545878]; RPS18 (BioGRID) [PMID 29735542].
TET2 interacts with SEMG1 (IntAct/BioGRID) [PMID 28514442, 33961781]; SFN (IntAct/BioGRID) [PMID 36931259]; SLC25A6 (BioGRID) [PMID 29735542]; SMAD1 (BioGRID) [PMID 30404004]; SMARCA4 (IntAct) [PMID 23353889]; SMARCC2 (IntAct) [PMID 23353889]; SNIP1 (BioGRID) [PMID 30404004]; SOX2 (IntAct/BioGRID) [PMID 35140242]; SOX7 (IntAct) [PMID 35016035]; SP7 (IntAct/BioGRID) [PMID 35140242]; STAT5A (BioGRID) [PMID 30404004]; SUB1 (BioGRID) [PMID 29735542]; TAF15 (BioGRID) [PMID 29735542]; TBC1D4 (IntAct/BioGRID) [PMID 12421765]; TBR1 (IntAct/BioGRID) [PMID 35140242]; TCF3 (BioGRID) [PMID 22354994]; TF (BioGRID) [PMID 29735542]; TFEC (BioGRID) [PMID 30404004]; TIFAB (IntAct) [PMID 32101751]; TIPARP (BioGRID) [PMID 35439318]; TLE3 (BioGRID) [PMID 37689310]; TLX3 (IntAct/BioGRID) [PMID 35140242]; TP53 (BioGRID) [PMID 32807901]; TPM1 (BioGRID) [PMID 29735542]; TPM2 (BioGRID) [PMID 29735542].
TET2 interacts with TPM3 (BioGRID) [PMID 29735542]; TRIM21 (BioGRID) [PMID 29735542]; TUBA1B (BioGRID) [PMID 29735542]; TUBB (BioGRID) [PMID 29735542]; VHL (BioGRID) [PMID 32963106]; VIM (BioGRID) [PMID 29735542]; VIRMA (BioGRID) [PMID 29507755]; VPS26C (IntAct) [PMID 35914814]; VPS72 (BioGRID) [PMID 30404004]; WDR5 (BioGRID) [PMID 33022573]; WT1 (IntAct) [PMID 25601757]; YWHAB (BioGRID) [PMID 35271311]; YWHAE (IntAct/BioGRID) [PMID 29735542, 35271311, 36931259]; YWHAG (IntAct/BioGRID) [PMID 23353889, 35271311, 36931259]; YWHAH (IntAct/BioGRID) [PMID 23353889, 35271311, 36931259]; YWHAQ (IntAct/BioGRID) [PMID 23353889, 29735542, 36931259]; YWHAZ (BioGRID) [PMID 29735542, 35271311, 36931259]; ZCCHC14 (BioGRID) [PMID 30404004]; ZDHHC5 (IntAct) [PMID 31402609]; ZNF207 (BioGRID) [PMID 30404004].